L428
Homo sapiens, Harmonizome dataset CCLE Cell Line Gene CNV Profiles

Set type: cell line
Association: gene-cell line associations by copy number variation of gene across cell lines
Measurement: copy number variation by microarray

High copy number (734):
CLCC1, PAPOLG, KATNBL1P6, ADGB, STXBP5, SAMD5, LOC100272217, ASS1, TNFAIP3, LOC100130476, ASIC1, SMARCD1, MIR1293, LIMA1, AQP2, AQP6, AQP5, RACGAP1, COX14, CERS5, GPD1, FUBP3, STXBP5-AS1, PUS10, REL-DT,
REL, DAW1, SCLT1, LRRCC1, RPRM, MMP17, PUS1, MIR3183, TIMM22, DOC2B, ODF4, BCLAF1, MTFR2, MAP7, IL20RA, LOC653486, NHEG1, SLC35D3, BHLHA9, SNORA49, EP400P1, ULK1, EP400, PDE7B, IFNGR1,
LOC100506388, OLIG3, IL22RA2, MAP3K5, LOC100862671, LOC730183, TRARG1, ABR, LIAT1, RFLNB, TLCD3A, MRM3, DBIL5P, GEMIN4, ZNF629, NXN, SNORA30, SRCAP, FBRS, PHKG2, CFAP119, RNF40, RPH3AL, ADAT2, LOC153910,
HIVEP2, LOC285740, HYMAI, SF3B5, PLAGL1, LTV1, STX11, ZC2HC1B, SARNP, RDH5, CD63, GDF11, ORMDL2, MMP19, DNAJC14, TMEM198B, SLC39A5, NMBR, ZNF689, ZNF764, ZNF688, ZNF785, PEX7, GRAPL, MIR3145,
HEBP2, NHSL1, PBOV1, ARFGEF3, NHSL1-AS1, CCDC28A, LOC100507462, REPS1, ABRACL, CITED2, LOC645434, HECA, LOC100132735, VTA1, ADGRG6, CNPY2, PEX3, FUCA2, TXLNB, AHI1, AHI1-DT, LINC01277, PHACTR2, DCTPP1, SEPHS2,
DDX4, SEPTIN1, ZNF771, MYL11, MYB, ZC3H10, RPL41, PA2G4, ESYT1, SMARCC2, MYL6B, MYL6, RPS26, CDK2, RAB5B, IKZF4, PMEL, SUOX, DGKA, PYM1, AQP7P1, ECT2L, CS, COQ10A, PAN2,
IL23A, STAT2, APOF, TIMELESS, MIP, SPRYD4, GLS2, ESM1, GZMA, RBMS2, SNORD59A, BAZ2A, ATP5F1B, SNORD59B, ZNF747, ZNF768, ZNF48, BLOC1S1-RDH5, ITGA7, BLOC1S1, SLC38A9, NABP2, IL6ST, IL31RA, PRR14,
MIR3668, PERP, PTGER4P2-CDK2AP2P2, FAM27B, MIR4465, ANKRD52, GZMK, GPX8, RDH16, SDR9C7, UTRN, NACA, PTGES3, HSD17B6, MIR449A, MIR449B, MIR449C, CDC20B, MCIDAS, CCNO, MIR4518, ITGAL, RNF41, MTREX, MIR5687,
RNF138P1, PLPP1, DHX29, PRIM1, KRT16P2, ACKR5, ZBTB39, MYO1A, TAC3, STAT6, ANKRD20A1, PLEKHA8P1, HSPB3, KRTAP9-8, NAB2, SHMT2, COXFA4L2, R3HDM2, STAC3, RACGAP1P1, DBX2, CLCN4, KRTAP9-3, VPS53, NEMP1,
MIR1228, NXPH4, LRP1, OPCML, LIN28B-AS1, SNX18, MIR581, ANO6, PRKCA, NELL2, POPDC1-AS1, POPDC3, POPDC1, TSTD3P, HACE1, MCHR2-AS1, AMD1, COQ3, PNISR, USP45, FAXC, PREP, SNX3, LIN28B, SCML4,
CCNC, PRDM13, GPR63, NDUFAF4, GGT3P, MCHR2, UFL1, FHL5, ARMC2, SESN1, CEP57L1, GPR6, CCDC162P, CD164, GTF3C6, RPF2, GSTM2P1, METTL24, DDO, NR2E1, MTRES1, L3MBTL3, MIR4643, MMS22L, KLHL32,
TMEM200A, MARCKS, MROCKI, CDC40, LINC00222, WASF1, SLC16A10, SMPD2, PPIL6, MICAL1, TSG1, CDK19, POU3F2, FBXL4, EPHA7, TMEM244, ZBTB24, SEC63, OSTM1, FOXO3, MIR2113, SAMD3, SLC22A16, SIM1, ATG5,
PRDM1, SOBP, PDSS2, MANEA, CRYBG1, C6orf58, SLC60A2, MIR4464, FIG4, TMC1, BACH2, ERBB3, ARHGAP9, INHBC, AFG1L, RFPL4B, ALDH1A1, LOC100422737, BEND3, NDUFS4, QRSL1, RTN4IP1, ARHGAP18, MTCL3, KIAA0408,
SPDYE4, CCDC42, THEMIS, FBXO11, AKAP7, RNF217-AS1, SMLR1, TRAF3IP2, TRAF3IP2-AS1, REV3L, LHCGR, DDIT3, MARS1, PRKACG, FXN, TMEM252, NTM, INHBE, GLI1, GJA10, AK9, FOXN2, PPP1R21, PABIR1, EPB41L2,
C9orf40, CARNMT1, HDDC2, STON1, LYRM2, RNF222, RPL26, MDN1, LOC100128288, KRABD2, GTF2A1L, LAMA2, RSPO3, CENPW, RNF146, ECHDC1, FAM229B, TUBE1, CCN6, LAMA4, CALM2, MFSD6L, LINC01121, LRPPRC, MSH6,
LINC01118, RORB, MCFD2, TTC7A, MAP3K7, RNF217, LINC01119, MIR548AD, MBD6, GLOD4, VRK2, MYH10, TPD52L1, STON1-GTF2A1L, CASP8AP2, NDEL1, SRSF12, PNRC1, PM20D2, GABRR1, HDAC2, KCNG3, TRPM6, PIK3R6, PTPRK,
STPG4, ERLEC1, CHAC2, KCNK12, EPCAM, MIR559, UBE2J1, RRAGD, RWDD1, BCL11A, LOC388942, LOC728819, BANCR, ABCG5, DYNC2LI1, PLEKHH2, SIX3, SIX2, MIR216A, MIR217, EFEMP1, FUT9, PREPL, PPM1B, HEY2,
CALHM5, CALHM4, DCTN2, SLC3A1, FSHR, ANKRD6, LOC643623, FANCL, SLC8A1, LINC02898, LINC01122, GABRR2, HS3ST5, RNGTT, FAM162B, ZUP1, KPNA5, SCO1, TMEM220, ADPRM, MAGOH2P, RSPH4A, MIR3682, GPR75, PSME4,
FYN, ARL15, PIK3R5, PIRT, TMEM238L, GRIK2, CFAP206, TRMT11, CALHM6, MTA3, TRAPPC3L, GPR75-ASB3, MIR4432, ASB3, FLJ20518, TSPYL1, ABCG8, DHRS7C, ENTREP1, CFAP52, ANXA1, CCDC85A, MIR216B, OXER1, LOC439994,
HAAO, MYH4, MYH3, MYH1, NTN1, CAMKMT, MYH2, RPS27A, SRBD1, MTIF2, PRORSD1P, PTH2R, MSH2, TMEM247, PIGF, RHOQ, ATP6V1E2, CRIPT, DSE, MIR4776-2, MIR4776-1, PPP4R3B, CFAP36, CDK5R2, ETV6,
RCVRN, CLHC1, LINC01590, TSPYL4, GLP2R, COL10A1, MIR3132, CHPF, SMIM8, C6orf163, PGM5, NT5DC1, BARD1, MYH13, HTR1B, TPI1P3, USP43, LINC01963, TSPYL6, ASIC4, MYH8, MIR5702, ORC3, AKIRIN2, EPAS1,
WNT10A, WNT6, PNPT1, LOC100130451, SOCS5, MIR4268, IKZF2, PKDCC, ASF1A, MCM9, ABCB6, MIR3131, IHH, LOC100129175, CRYBA2, LINC00608, FEV, CFAP65, MIR375, ATG9A, TENT5A, RARS2, SLC35A1, COX7A2L, VGLL2,
RFX6, PRPF40A, GPRC6A, LINC02880, KCNE4, MIR548B, HTR1E, TMEM198, FREM3, GJB7, CGA, ZNF292, MARCHF4, SPEG, GMPPA, DES, TMEM169, XRCC5, PRKCE, SLC4A3, KIF5A, SCG2, WDFY1, AP1S3, MRPL44,
SERPINE2, FAM124B, HCG22, RTN4, DNAAF10, RHBDD1, PNO1, COL4A4, PRKAG3, CYP27A1, CXCR1, SLC8A1-AS1, NHEJ1, SLC23A3, ZFAND2B, RETREG2, CNPPD1, RESP18, GLB1L, TUBA4B, STK16, DNAJB2, TUBA4A, MIR153-1, ANKZF1,
LOC646736, PTPRN, DNPEP, CNOT9, SPACA1, NUS1, RPL23AP32, ROS1, HINT3, MAP2, MREG, LOC285762, OBSL1, PECR, MIR4439, VWC2L-IT1, STX8, SHISA6, SMARCAL1, H3P6, IRS1, NYAP2, STK11IP, INHA, HMGN3-AS1,
IRAK1BP1, PIKFYVE, PIP4K2C, UNC80, ABCA12, CUL3, DERL2, C1QBP, TNP1, FAM106C, GPIHBP1, C1D, BMP10, ARHGAP25, MIR5703, AAMP, GPBAR1, ARPC2, PLEK, CNRIP1, PROKR1, PNKD, PPP3R1, GAS7, TMBIM1,
CATIP, SLC19A4P, TTLL4, CXCR2, KCTD18, SLC11A1, VIL1, CTDSP1, MIR26B, USP37, LOC100287632, ARL6IP6, ZNF18, LOC339166, FZD7, CPS1-IT1, RNF25, STK36, PLCD4, BCS1L, ZNF142, ACOXL, DNAH9, DCBLD1, MYL1,
RPE, CIMIP6, ACADL, KANSL1L, LANCL1, ELOVL4, FRK, GOPC, SLCO1B3, SH3BGRL2, TTK, IDH1, IDH1-AS1, PIP5K1B, CCL20, VWC2L, EML4, FN1, IGFBP2, RPL37A, USP32P1, DYTN, BCL2L11, SUMO1, CPO,
LOC100144595, LOC200726, PHIP, HMGN3, DTX3, B4GALNT1, SLC26A10P, ARHGEF25, MIS12, LOC728392, ATIC, TAAR3P, RPAIN, MIR3130-2, MDH1B, MIR3130-1, TAAR2, TAAR1, FASTKD2, EEF1B2, SNORA41, SNORD51, NUP88, CMKLR2, ZDBF2,
IGFBP5, CCDC144A, SNORD50A, SNORD50B, SNHG5, AGFG1, FBXO48, CXCR2P1, RUFY4

Low copy number (691):
STING1, CAGE1, RIOK1, DAOA-AS1, COL4A1, DYNC2H1, CYP1B1-AS1, DAOA, RFC5, WSB2, TMPRSS4, STMND1, ATP9B, ARHGAP22, STAB2, CREB5, SLC35E2B, MMP23B, CDK13, MMP23A, CNTN5, DNM3, SLC35E2A, CDK11A, CDK11B,
DCUN1D1, LOC392232, ANKLE2, FARP1, MGAT4C, CYLC1, GOLGA3, ASXL3, PSMB8-AS1, TAP2, PSMB8, MIR3115, KDM1A, ALPL, MPZL2, CD3E, CD3D, UBE4A, CD3G, ATP5MG, LOC100131626, COL24A1, ABCC6P2, MPZL3, SCN4B,
ELK2AP, SCN2B, FGGY, NBPF3, TBCK, EIF3A, HLA-DOB, JAML, CLDN14, PSMB9, LUZP1, MIR548AC, RNU6-78P, HSPH1, N4BP2L1, ZAR1L, SHISA2, STARD13-AS, GPR12, N4BP2L2-IT2, MICOS10P1, POLR1D, CCNA1, SERTM1, ADAM12,
RFXAP, EXOSC8, ALG5, MAB21L1, MEDAG, RFC3, MTIF3, RASL11A, SNORA27, SNORD102, RPL21, GTF3A, RNF6, FXYD6, SOS1, IL10RA, LINC00423, NREP-AS1, BACE1-AS, BACE1, CEP164, RNF214, TPTE2P6, N4BP2L2, CPAP,
TAP1, MTMR6, GSX1, NUP58, RNF17, PABPC3, CCDC169, USPL1, AMER2, GRIN2B, TEX26-AS1, USP12, HMGB1, LINC00398, CDK8, FXYD6-FXYD2, FXYD2, KL, NREP, CDX2, URAD, PDX1, C1QTNF9, PCSK7, TAGLN,
LOC100652768, TFDP1, PCSK5, POSTN, SOHLH2, SPART-AS1, SPART, CSNK1A1L, SUPT20H, RXFP2, C1QTNF9B, PCOTH, LINC00547, SLC46A3, POMP, SHLD2P1, LINC00869, SPATA13-AS1, APOA4, MICU2, UFM1, ZDHHC20, SKA3, SAP18, MRPL57,
NHLRC3, MIR4305, LINC00332, LINC00548, SIDT2, PAN3-AS1, MTUS2-AS1, LINC00366, KBTBD7, MIR320D1, KBTBD6, LINC00426, LINC00297, LINC00544, UBL3, LINC00327, MIR2276, CCDC169-SOHLH2, CADM2, PROSER1, HLA-DQB2, STOML3, WASF3, RNU6-76P, BASP1P1,
SIK3-IT1, MSANTD4, APOA5, ZPR1, APOC3, IL17D, EEF1AKMT1, ING1, EGOT, TADA2A, MIR2681, MIPEP, METTL21C, BIVM-ERCC5, ERCC5, MIR548AS, LOC643923, ALKBH8, ATP12A, TEX30, C11orf87, MIR621, LOC100132078, MRPS31, SLN,
AASDHPPT, PDS5B, OR7E37P, NAXD, NAA16, MTRF1, SUGT1P3, WBP4, SLC35F2, LRTM3, SMAD9, TPTE2, CASP12, CASP4, MIR4491, BUD13, APOA1, RSAD2, XPO4, ACAT1, CARD16, POGLUT3, PRECSIT, ANKRD10, METTL21EP,
GJB6, DDI1, GJB2, MIR4705, TPP2, PAFAH1B2, ATP5F1EP2, ELMOD1, BIVM, POGLUT2, SMIM2-IT1, FDX1, SACS, TMPRSS13, RDX, LINC00421, ARHGAP20, KBTBD3, KCTD4, MIR5006, CARS2, COL4A2-AS1, NUFIP1, HOATZ, MIR34B,
MIR34C, LAYN, RNU6-67P, COG6, ELF1, POU2AF2, COLCA1, SOX1, POU2AF3, LINC00330, TSC22D1-AS1, PCCA-AS1, VWA8-AS1, CARD17P, CARD18, AKAP11, POU2AF1, TEX29, GTF2F2, ZMYM5, BRCA2, CASP1, PAN3, TUBGCP3, CUL5,
ATM, MIR4499, NPAT, EPHB1, FAM216B, SUGT1, HNRNPA1L2, KATNAL1, FGF14-AS2, SLC10A2, DDX10, NRAD1, SLC25A15, TPT1, SNORA31, ZC3H12C, SLC25A30, COG3, LINC00424, IL18, TEX12, PIH1D2, NKAPD1, FOXO1, LINC00460,
GPALPP1, GJA3, FDXACB1, CRYAB, DLAT, C11orf52, DIXDC1, HSPB2-C11orf52, HSPB2, TPT1-AS1, MIR4306, TMTC4, SERP2, TSC22D1, TNFSF11, UTP14C, ALG11, MRPS31P5, NEK3, NEK5, CCDC70, BTG4, DHRS12, MIR4703, CASP5,
DLEU7-AS1, RNASEH2B-AS1, SPACA7, C11orf65, MIR4693, ALG9, PPP2R1B, LIG4, MCF2L-AS1, THSD1, LINC00571, MIR759, CNMD, PCDH8, FGF14-IT1, SGCG, IRS2, LACC1, MYO16-AS1, ZMYM2, ANKRD20A9P, RGCC, BCO2, SDHD, PLET1,
TIMM8B, DNAJC15, VPS36, CKAP2, LINC00457, ARGLU1-DT, PTS, FKSG29, MIR623, CFAP68, LOC643733, ZIC2, ZIC5, F7, F10, GRIA4, WDFY2, LINC00900, RNASEH2B, CCDC122, RAB39A, ATP11AUN, SIK2, SIAH3, ABHD13,
EXPH5, EFNB2, ARGLU1, DCT, B3GLCT, MPHOSPH8, CBY2, TNFSF13B, SIK3, LINC00443, OLFM4, UBAC2-AS1, FLT3, CTAGE10P, DCLK1, MIR3613, KCNRG, TRIM13, MIR16-1, FGF9, SPRYD7, ANKK1, VWA8, NCAM1-AS1, TMPRSS5,
ATP7B, RNU6-52P, PROZ, FAM124A, SERPINE3, MIR5693, SUCLA2, MLNR, LAMP1, CUL4A, ADPRHL1, TM9SF2, NUDT15, MED4, MED4-AS1, TRPC4, CRYL1, SLC15A1, IFT88, LINC00563, LATS2, ZC3H13, CPB2, CPB2-AS1, RUBCNL,
TGDS, MIR4301, PCID2, TPTE2P5, ERICH6B, CLDN25, ARL11, EBPL, GPR183, GPR18, MIR15A, DLEU7, TTC12, PHF11, GRTP1, INTS6, CDADC1, MIR18A, MIR20A, MIR17, MIR17HG, SETDB2, MIR92A1, MIR19B1, MIR19A,
FLT1, PSPC1, CADM1, RAP2A, DCUN1D2, SOX21, GPR180, NXPE2, GPC6-AS2, ITM2B, LINC00343, TEX26, LINC00598, UBAC2, IPO5, HTR3A, ZW10, USP28, KPNA3, ST13P4, GGACT, DLEU2, DLEU1, NDFIP1, DNAJC3,
LINC00442, TMEM272, LINC00379, LINC00410, MYCBP2-AS1, RNU6-64P, FRY, ACOD1, NDFIP2-AS1, OXGR1, LINC00359, LCP1, GPC5-AS1, MIR1297, CENPM, SPRY2, ANKRD26P3, STK24, HTR3B, POU4F1, RBM26, RBM26-AS1, PCDH17, RPL6, REXO2,
FBXL3, BTF3P11, GUCY1A2, ITGBL1, DOCK9, CEP126, LINC00433, SLITRK6, SLITRK5, MIR4500, SPATA13, ANGPTL5, PXN-AS1, SIRT4, PLA2G1B, PXN, OAS1, LNX2, RAB20, LHFPL6, BICDL1, NDFIP2, MBNL2, HRK, GALNT13,
RNU6-66P, NNMT, LHX5, CFAP73, NXPE4, CFAP300, SLC8B1, MPLKIP, RITA1, DRC10, DDX54, TPCN1, MIR4472-2, ARHGAP42, MIR3665, LINC00331, OBI1, PEBP1, DZIP1, CLN5, MIR1178, PRKAB1, SDSL, SDS, KCTD12,
TMEM123, SMIM35, PCCA, SLITRK1, RASAL1, ARHGEF7, LINC00351, ESD, CYSLTR2, RPLP0, RAB35, DIAPH3-AS2, FNDC3A, MSI1, DTX1, OAS3, RPH3A, OAS2, NAA25, ERP29, TMEM116, MIR3920, TRAFD1, PLBD2, MIR622,
FBXO21, C11orf71, AOAH-IT1, TBC1D5, BIRC2, LINC00173, MAP1LC3B2, BIRC3, SLC9D1, RNF113B, SLAIN1, LINC00353, MIR4500HG, ZBTB16, VSIG10, RCBTB1, NXPE1, RBM7, MIR3169, EEPD1, MIR5007, MIR1200, MMP8, MMP20, MMP1,
MMP10, ADAM1A, SCEL, HNF1A-AS1, HNF1A, LMO7DN, PCDH20, MMP27, PDGFD, LINC00446, PHETA1, NOMO1, MIR4498, NBEA, TRIAP1, COX6A1, SRSF9, GATC, MMP3, WTAPP1, NRAV, DYNLL1, LOC401324, MATCAP2, SUDS3,
HERPUD2, NOS1, UGGT2, ACADS, MIR4700, MLEC, UNC119B, DSCAML1, AOAH, DRD2, PARP4, NPIPA1, RB1-DT, TUBA3C, SPRING1, LINC00462, UCHL3, COMMD6, CAMKK2, MIR3170, MAPKAPK5-AS1, ALDH2, OASL, HSPB8, PTPN11,
FREM2, HLA-DQA1, MMP13, RNU6-69P, HTR2A, NCAM1, DCUN1D5, CUX2, SH2B3, USP30-AS1, HECTD4, TBX3, DIAPH3-AS1, POP5, MMP12, RNF10, TBX20, ANLN, LINC00552, CABP1, MMP7, MIR620, DIS3, P2RX4, TMEM233,
LINC00559, MAPKAPK5, CBX3, HNRNPA2B1, NFE2L3, MYCBP2, LSM5, LOC100130673, SWINGN, FBXW8, ALKBH2, RNFT2, YAP1, VHRT, MYL2, USP30
